Phenotype: bone resorption
Species: Danio rerio
Database: ZFIN single-gene phenotypes, by affected structure or process
Description: The process in which specialized cells known as osteoclasts degrade the organic and inorganic portions of bone, and endocytose and transport the degradation products.
Identifier: GO:0045453
Parent terms: is a tissue homeostasis; part of bone remodeling
Aspect: biological process

Genes whose perturbation gives this phenotype (1):
- csf1ra (colony stimulating factor 1 receptor, a): (decreased process quality) csf1ra<j4blue/j4blue>; zf305Tg ZDB-PUB-111019-5
